Organism: Rattus norvegicus
Source: miEAA, GO Annotations indirect mature

microRNAs (4):
- rno-miR-290
- rno-miR-292-5p
- rno-miR-34a-5p
- rno-miR-93-5p

microRNA set: glutathione binding (GO:0043295)
